Organism: Xenopus tropicalis
Source: Gene Ontology annotations
Aspect: molecular function
Evidence codes: IEA electronic annotation

Genes annotated directly (1):
- tbxas1: enables, IEA

GO term: thromboxane-A synthase activity
Catalysis of the reaction: prostaglandin H(2) = thromboxane A(2).
Identifier: GO:0004796
Parent terms: is a intramolecular oxidoreductase activity
